ribonucleoprotein complex biogenesis
Macaca mulatta, Gene Ontology annotations

A cellular process that results in the biosynthesis of constituent macromolecules, assembly, and arrangement of constituent parts of a complex containing RNA and proteins. Includes the biosynthesis of the constituent RNA and protein molecules, and those macromolecular modifications that are involved in synthesis or assembly of the ribonucleoprotein complex.

Identifier: GO:0022613
Synonyms: ribonucleoprotein complex biogenesis and assembly; RNA-protein complex biogenesis
Parent terms: is a cellular component biogenesis
Child terms with annotated genes: protein-RNA complex assembly (169); ribosome biogenesis (292); ribosomal large subunit biogenesis (93); ribosomal small subunit biogenesis (109)
Aspect: biological process
Further genes annotated only to more specific terms: 408
Evidence codes: IEA electronic annotation

Genes annotated directly (1):
- NAF1 (nuclear assembly factor 1 ribonucleoprotein): involved in, IEA
